Compound: PD170006
Species: Homo sapiens
Database: Probes & Drugs

Targets (6):
- TXK (TXK tyrosine kinase): biochemical pActivity 6.64
- TEC (tec protein tyrosine kinase): biochemical pActivity 6.66
- BLK (BLK proto-oncogene, Src family tyrosine kinase): biochemical pActivity 7.14
- BMX (BMX non-receptor tyrosine kinase): biochemical pActivity 7.05
- ERBB4 (erb-b2 receptor tyrosine kinase 4): biochemical pActivity 7.43
- BTK (Bruton tyrosine kinase): covalent; biochemical pActivity 8.68; cellular pActivity 9.27
